Organism: Xenopus tropicalis
Source: Xenbase phenotype annotations

Genes whose perturbation gives this phenotype (1):
- bcor (BCL6 corepressor): morpholino injection PMID:17517692

Phenotype: absent midgut
Absence of midgut.
Identifier: XPO:0125214
Synonyms: missing midgut
